Crim1
Mus musculus, miEAA, miRTarBase mature

microRNAs (4):
mmu-miR-329-3p, mmu-miR-362-3p, mmu-miR-574-3p, mmu-miR-466i-3p
